# 1,2-Dibromo-2,4-dicyanobutane

Organism: Homo sapiens
Source: DSigDB
Evidence: PubChem bioassay activity

Targets (4):
- AR (androgen receptor): Potency 61.1306 uM
- CYP19A1 (cytochrome P450 family 19 subfamily A member 1): Potency 24.3365 uM
- HSPB1 (heat shock protein family B (small) member 1): Ratio Potency (uM) 40.4169 uM
- NR3C1 (nuclear receptor subfamily 3 group C member 1)
